Organism: Homo sapiens
Source: Enrichr library DisGeNET
Set type: genes associated with a disease
Resource: https://www.disgenet.org

Genes (13):
- RAC1 (Rac family small GTPase 1)
- FDFT1 (farnesyl-diphosphate farnesyltransferase 1)
- CASP3 (caspase 3)
- CASP1 (caspase 1)
- TNF (tumor necrosis factor)
- RHOA (ras homolog family member A)
- NLRP3 (NLR family pyrin domain containing 3)
- SEC23B (SEC23 homolog B, COPII component)
- NLRC4 (NLR family CARD domain containing 4)
- IL1B (interleukin 1 beta)
- TNFRSF1A (TNF receptor superfamily member 1A)
- PSTPIP1 (proline-serine-threonine phosphatase interacting protein 1)
- MVK (mevalonate kinase)

Set: Deficiency of mevalonate kinase
